microRNA set: AACUACU
Species: Homo sapiens
Database: miEAA, miRBase Seed family mature

microRNAs (1):
- hsa-miR-606
